# Keipert syndrome ORPHA:2662

Organism: Homo sapiens
Source: Enrichr library Orphanet Augmented 2021
Set type: genes associated with a disease
Resource: http://www.orphadata.org/

Genes (101):
- PTPN21 (protein tyrosine phosphatase non-receptor type 21)
- DAB2IP (DAB2 interacting protein)
- LGI2 (leucine rich repeat LGI family member 2)
- NES (nestin)
- SLIT2 (slit guidance ligand 2)
- PTGFRN (prostaglandin F2 receptor inhibitor)
- EFNB2 (ephrin B2)
- NTN1 (netrin 1)
- PTPRG (protein tyrosine phosphatase receptor type G)
- PDZRN3 (PDZ domain containing ring finger 3)
- DDR1 (discoidin domain receptor tyrosine kinase 1)
- PCDHGC3 (protocadherin gamma subfamily C, 3)
- APP (amyloid beta precursor protein)
- DOCK1 (dedicator of cytokinesis 1)
- AMOT (angiomotin)
- ID4 (inhibitor of DNA binding 4)
- FZD7 (frizzled class receptor 7)
- PDPN (podoplanin)
- NFATC4 (nuclear factor of activated T cells 4)
- GPRC5B (G protein-coupled receptor class C group 5 member B)
- CADPS2 (calcium dependent secretion activator 2)
- TSPAN11 (tetraspanin 11)
- PALLD (palladin, cytoskeletal associated protein)
- CDC42BPB (CDC42 binding protein kinase beta)
- CPE (carboxypeptidase E)
- LRIG3 (leucine rich repeats and immunoglobulin like domains 3)
- LRP4 (LDL receptor related protein 4)
- EMILIN3 (elastin microfibril interfacer 3)
- GPC3 (glypican 3)
- MACROH2A2 (macroH2A.2 histone)
- EPB41L1 (erythrocyte membrane protein band 4.1 like 1)
- SLC7A8 (solute carrier family 7 member 8)
- PCDH19 (protocadherin 19)
- TMEM47 (transmembrane protein 47)
- SHROOM3 (shroom family member 3)
- PTPRU (protein tyrosine phosphatase receptor type U)
- VANGL2 (VANGL planar cell polarity protein 2)
- SH3BP4 (SH3 domain binding protein 4)
- BOC (BOC cell adhesion associated, oncogene regulated)
- ENAH (ENAH actin regulator)
- DDAH1 (dimethylarginine dimethylaminohydrolase 1)
- GPC6 (glypican 6)
- LAMB2 (laminin subunit beta 2)
- RHBDF1 (rhomboid 5 homolog 1)
- NOTCH3 (notch receptor 3)
- CAPN6 (calpain 6)
- SH3PXD2B (SH3 and PX domains 2B)
- OLFML3 (olfactomedin like 3)
- FGFR2 (fibroblast growth factor receptor 2)
- RBP1 (retinol binding protein 1)
- STOX2 (storkhead box 2)
- SNX7 (sorting nexin 7)
- IGSF3 (immunoglobulin superfamily member 3)
- PRIMA1 (proline rich membrane anchor 1)
- CDS1 (CDP-diacylglycerol synthase 1)
- YAP1 (Yes1 associated transcriptional regulator)
- UNC5B (unc-5 netrin receptor B)
- SEMA6A (semaphorin 6A)
- RND3 (Rho family GTPase 3)
- NEO1 (neogenin 1)
- VWA1 (von Willebrand factor A domain containing 1)
- UNC13B (unc-13 homolog B)
- IGFBP2 (insulin like growth factor binding protein 2)
- KITLG (KIT ligand)
- ADGRL2 (adhesion G protein-coupled receptor L2)
- PCDH18 (protocadherin 18)
- GLI3 (GLI family zinc finger 3)
- SEPTIN10 (septin 10)
- SMO (smoothened, frizzled class receptor)
- LGR4 (leucine rich repeat containing G protein-coupled receptor 4)
- GNG12 (G protein subunit gamma 12)
- TBC1D16 (TBC1 domain family member 16)
- PLPP3 (phospholipid phosphatase 3)
- COL6A1 (collagen type VI alpha 1 chain)
- LAMC1 (laminin subunit gamma 1)
- IL17RD (interleukin 17 receptor D)
- NYNRIN (NYN domain and retroviral integrase containing)
- EFNB3 (ephrin B3)
- SDC2 (syndecan 2)
- BCAR1 (BCAR1 scaffold protein, Cas family member)
- IGFBP5 (insulin like growth factor binding protein 5)
- NHSL1 (NHS like 1)
- LINGO1 (leucine rich repeat and Ig domain containing 1)
- FRAS1 (Fraser extracellular matrix complex subunit 1)
- GPC4 (glypican 4)
- AMOTL2 (angiomotin like 2)
- CTNND1 (catenin delta 1)
- DPYSL3 (dihydropyrimidinase like 3)
- MMP15 (matrix metallopeptidase 15)
- ANOS1 (anosmin 1)
- TSPAN12 (tetraspanin 12)
- CACHD1 (cache domain containing 1)
- HS6ST2 (heparan sulfate 6-O-sulfotransferase 2)
- CD276 (CD276 molecule)
- ENTREP1 (endosomal transmembrane epsin interactor 1)
- SOX9 (SRY-box transcription factor 9)
- PPIC (peptidylprolyl isomerase C)
- ZNF423 (zinc finger protein 423)
- TRIM2 (tripartite motif containing 2)
- KCNS3 (potassium voltage-gated channel modifier subfamily S member 3)
- EFS (embryonal Fyn-associated substrate)
